Transcription factor: HDAC3 (Histone deacetylase 3)
Species: Drosophila melanogaster
Database: TransmiR v3, ChIP-seq

Level 1: binding at a predicted promoter (20):
- dme-mir-4940
- dme-mir-6-2
- dme-mir-4911
- dme-mir-283
- dme-mir-12
- dme-mir-6-3
- dme-mir-2494
- dme-mir-2b-1
- dme-mir-4984
- dme-mir-309
- dme-mir-5
- dme-mir-9375
- dme-mir-308
- dme-mir-4918
- dme-mir-9377
- dme-mir-286
- dme-mir-6-1
- dme-mir-304
- dme-mir-3
- dme-mir-4
